Organism: Homo sapiens
Source: Harmonizome dataset PFOCR Pathway Figure Associations 2024
Set type: pathway
Association: protein-pathway associations extracted from figures in published literature
Measurement: association by literature curation

Genes (49):
NDUFS2, NDUFA5, SDHD, NDUFC2, COX6B2, CPT2, NDUFB4, PDHB, NDUFB5, NDUFB3, NDUFA9, NDUFB8, NDUFA3, NDUFB9, NDUFS7, NDUFS4, NDUFS5, NDUFA2, MPC1, PDK2, NDUFB6, NDUFB7, PDK4, NDUFS6, COX6A2,
COX7B, NDUFA13, NDUFA8, NDUFS3, NDUFA6, COX5B, PPIF, MT-ATP8, NDUFA7, NDUFB2, NDUFB11, NDUFA11, NDUFS1, SDHB, PDK3, SDHA, NDUFS8, ATP5PB, COXFA4, COX7C, VDAC2, COX6B1, MPC2, NDUFC1

Set: PMC10969083__F7
Low-Salt Diet Regulates the Metabolic and Signal Transduction Genomic Fabrics, and Remodels the Cardiac Normal and Chronic Pathological Pathways (Pathway Figure Optical Character Recognition, )
Study: PMC10969083
Link: https://pfocr.wikipathways.org/figures/PMC10969083__F7.html
